glucuronolactone reductase activity
Sus scrofa, Gene Ontology annotations

Catalysis of the reaction: L-gulono-1,4-lactone + NADP+ = D-glucurono-3,6-lactone + H+ + NADPH.

Identifier: GO:0047941
Parent terms: is a oxidoreductase activity, acting on the CH-OH group of donors, NAD or NADP as acceptor
Aspect: molecular function
Evidence codes: IEA electronic annotation; ISS sequence or structural similarity

Genes annotated directly (1):
- AKR1A1 (aldo-keto reductase family 1 member A1): enables, IEA; ISS
